Organism: Homo sapiens
Source: DisGeNET, all sources
Class: Disease or Syndrome

Score 0.3 or more (2):
CYP1A1 GCG

Score 0.1 to 0.3 (25):
- CPT2 (carnitine palmitoyltransferase 2)
- DLST (dihydrolipoamide S-succinyltransferase)
- FH (fumarate hydratase)
- LMNA (lamin A/C)
- MAX (MYC associated transcriptional regulator X)
- MDH2 (malate dehydrogenase 2)
- PEX5 (peroxisomal biogenesis factor 5)
- RET (ret proto-oncogene)
- SDHA (succinate dehydrogenase complex flavoprotein subunit A)
- SDHB (succinate dehydrogenase complex iron sulfur subunit B)
- SDHC (succinate dehydrogenase complex subunit C)
- SDHD (succinate dehydrogenase complex subunit D)
- TPM2 (tropomyosin 2)
- TPM3 (tropomyosin 3)
- VHL (von Hippel-Lindau tumor suppressor)
- SLC25A11 (solute carrier family 25 member 11)
- BANF1 (barrier to autointegration nuclear assembly factor 1)
- KMT2B (lysine methyltransferase 2B)
- TMEM94 (transmembrane protein 94)
- ZMPSTE24 (zinc metallopeptidase STE24)
- KIF1B (kinesin family member 1B)
- SDHAF2 (succinate dehydrogenase complex assembly factor 2)
- TMEM127 (transmembrane protein 127)
- EHMT1 (euchromatic histone lysine methyltransferase 1)
- MYPN (myopalladin)

Score below 0.1, mostly text-mined (2):
CRP, TLX1NB

Disease: Sinus Tachycardia
UMLS: C0039239
